# amnioserosa

Organism: Drosophila melanogaster
Source: FlyBase phenotype annotations (phenotypic class, or the anatomical structure affected)

A squamous epithelial tissue that derives from the dorsal-most region of the cellular blastoderm and that covers the dorsal side of the embryo following germ-band retraction, prior to dorsal closure.

Genes whose perturbation gives this phenotype (51):
- gd (gastrulation-defective): gd<7> PMID:10201373
- CycA (Cyclin A): CycA<hs.PK> PMID:1840259
- Med (Medea): Med<Ubi-p63E.PD> PMID:14534137; Med<14> PMID:9502722; Med<c5>; 1 more
- ush (u-shaped): ush<2> PMID:8625823
- crb (crumbs): crb<11A22> PMID:8631272; crb<S010409> PMID:11973353; crb<8F105> PMID:8631272
- Abl (Abl tyrosine kinase): Abl<unspecified> PMID:11756472
- cbt (cabut): cbt<EP2237E1> PMID:16198331
- sog (short gastrulation): sog<C27S.C28S.mNG> (decreased number) PMID:35603711; sog<mNG> (decreased number) PMID:35603711; sog<1> PMID:3138149; 6 more
- srp (serpent): srp<neo45> PMID:8946251; srp<HO1> PMID:8625823
- FER (FER tyrosine kinase): FER<gof> PMID:16831834
- sdt (stardust): sdt<78D22> PMID:8631272; sdt<EH681> PMID:8631272; sdt<EH681> PMID:8365569; 1 more
- scb (scab): scb<Vol-3> PMID:17034783
- mys (myospheroid): mys<11> PMID:7750648; mys<unspecified> PMID:12574496; mys<11> PMID:15028212; 1 more
- dpp (decapentaplegic): dpp<hr4> PMID:1618145; dpp<hr27> PMID:1618145; dpp<hr4> PMID:9232597; 5 more
- peb (pebbled): peb<hnt-1> PMID:8946251; peb<EH704a> (somatic clone) PMID:10491260; peb<hnt-E8> PMID:8625823; 2 more
- tld (tolloid): tld<B6> PMID:1349523
- tkv (thickveins): tkv<8> PMID:17034783
- Smurf (SMAD specific E3 ubiquitin protein ligase): Smurf<15C> (rescuable maternal effect) PMID:11703946
- dia (diaphanous): dia<1> PMID:35563844
- eIF4A (eukaryotic translation initiation factor 4A): eIF4A<YE9> PMID:15972466; eIF4A<1006> PMID:15972466
- cype (cyclope): cype<03771> (maternal effect)
- nej (nejire): nej<1> (germline clone) PMID:10887086
- Rab11 (Rab11): Rab11<EP3017> PMID:19039786
- baz (bazooka): baz<4> PMID:20392741
- hep (hemipterous): hep<1> PMID:12447392; hep<r75> PMID:12447392
- cact (cactus): cact<13> (maternal effect) PMID:2492966
- srw (shrew): srw<B2> PMID:1349523
- shg (shotgun): shg<g317> PMID:27831494
- Egfr (Epidermal growth factor receptor): Egfr<f1> PMID:23579691; Egfr<f2> PMID:23579691; Egfr<H25> PMID:23579691; 3 more
- LanA (Laminin A): LanA<9-32> PMID:15028212
- Su(dpp)YE5 (Su(dpp)YE5): Su(dpp)YE5<YE5> PMID:15972466
- stmA (stambha A): stmA<7> PMID:8150294; stmA<12> PMID:8150294
- jub (Ajuba LIM protein): jub<54> (dorsal closure stage) PMID:30006462
- l(3)rQ303 (lethal (3) rQ303): l(3)rQ303<rQ303> PMID:8978055
- sax (saxophone): sax<4> PMID:11222150; sax<P> (maternal effect) PMID:8044837; sax<1> (maternal effect) PMID:8044837; 1 more
- dsh (dishevelled): dsh<3> PMID:12447392
- yrt (yurt): yrt<87Ek-8> PMID:12070613
- form3 (formin 3): form3<1> PMID:35563844
- pnr (pannier): pnr<D1> PMID:7916679; pnr<D3> PMID:7916679; pnr<D4> PMID:7916679; 2 more
- Sac1 (Sac1 phosphatase): Sac1<L2F> PMID:14588244; Sac1<2107> PMID:14588244
- ps (pasilla): ps<unspecified> PMID:11784037
- tsg (twisted gastrulation): tsg<unspecified> PMID:10769238
- tup (tailup): tup<1> PMID:8625823; tup<1> PMID:8946251
- Su(dpp)YE31 (Su(dpp)YE31): Su(dpp)YE31<YE31> PMID:15972466
- scw (screw): scw<4> PMID:1618145; scw<1> PMID:1618145; scw<3> PMID:1299365; 1 more
- Su(dpp)YE2 (Su(dpp)YE2): Su(dpp)YE2<YE2> PMID:15972466
- Frl (Formin-like): Frl<59> PMID:35563844
- Su(dpp)YE10 (Su(dpp)YE10): Su(dpp)YE10<YE10> PMID:15972466
- jar (jaguar): jar<R39> PMID:15454264
- alpha-Cat (alpha Catenin): α-Cat<2049> PMID:27831494; α-Cat<421> PMID:27831494
- DAAM (Dishevelled Associated Activator of Morphogenesis): DAAM<Ex4> PMID:35563844

Identifier: FBbt:00000095
Parent terms: is a extraembryonic structure; is a squamous epithelium; is a dorsal ectoderm derivative; part of late extended germ band embryo
